Organism: Homo sapiens
Source: Rat Genome Database disease ontology annotations
Evidence codes: EXP inferred from experiment; IAGP association of genotype and phenotype; ISO sequence orthology

Genes annotated directly (41):
- AFG3L2 (AFG3 like matrix AAA peptidase subunit 2): IAGP from ClinVar PMID:20725928
- ALPL (alkaline phosphatase, biomineralization associated): IAGP from ClinVar PMID:25741868
- APOB (apolipoprotein B): IAGP from ClinVar PMID:10388479
- ASAH1 (N-acylsphingosine amidohydrolase 1): IAGP from ClinVar PMID:10610716
- BDNF (brain derived neurotrophic factor): treatment, ISO PMID:31479064
- CLCN4 (Cl-/H+ antiporter 4): IAGP from ClinVar PMID:28492532
- COL2A1 (collagen type II alpha 1 chain): IAGP from ClinVar PMID:20179744
- COL5A1 (collagen type V alpha 1 chain): IAGP from ClinVar PMID:25741868
- COMP (cartilage oligomeric matrix protein): IAGP from ClinVar PMID:25741868
- CSF3 (colony stimulating factor 3): EXP from CTD PMID:7543699
- DOCK8 (dedicator of cytokinesis 8): IAGP from ClinVar PMID:25167861
- EDA (ectodysplasin A): IAGP from ClinVar PMID:16583127
- EFEMP1 (EGF-like fibulin extracellular matrix protein 1): IAGP from ClinVar PMID:25741868
- ENG (endoglin): IAGP from ClinVar PMID:17576681
- ERCC6 (ERCC excision repair 6, chromatin remodeling factor): IAGP from ClinVar PMID:25741868
- FGA (fibrinogen alpha chain): IAGP from ClinVar PMID:25741868
- GCK (glucokinase): IAGP from ClinVar PMID:19790256
- HPGD (15-hydroxyprostaglandin dehydrogenase): IAGP from ClinVar PMID:25741868
- KCND3 (potassium voltage-gated channel subfamily D member 3): IAGP from ClinVar PMID:25741868
- MATN3 (matrilin 3): IAGP from ClinVar PMID:25741868
- MECP2 (methyl-CpG binding protein 2): IAGP from ClinVar PMID:25741868
- MEFV (MEFV innate immunity regulator, pyrin): IAGP from ClinVar PMID:22995991
- MVK (mevalonate kinase): EXP from CTD PMID:10369261
- NLRP3 (NLR family pyrin domain containing 3): IAGP from ClinVar PMID:11687797
- NOD2 (nucleotide binding oligomerization domain containing 2): IAGP from ClinVar PMID:25741868
- NUBPL (NUBP iron-sulfur cluster assembly factor, mitochondrial): IAGP from ClinVar PMID:20818383
- PKP2 (plakophilin 2): IAGP from ClinVar PMID:15489853
- PTCH1 (patched 1): IAGP from ClinVar PMID:16301862
- RNASEH2A (ribonuclease H2 subunit A): IAGP from ClinVar PMID:17846997
- SATB2 (SATB homeobox 2): IAGP from ClinVar PMID:25356970
- SCN2A (sodium voltage-gated channel alpha subunit 2): IAGP from ClinVar PMID:25741868
- SCN5A (sodium voltage-gated channel alpha subunit 5): IAGP from ClinVar PMID:17905336
- SPOP (speckle type BTB/POZ protein): IAGP from ClinVar PMID:25741868
- TNFAIP3 (TNF alpha induced protein 3): IAGP from ClinVar PMID:25741868
- TNFRSF13B (TNF receptor superfamily member 13B): IAGP from ClinVar PMID:16007086
- TNXB (tenascin XB): IAGP from ClinVar PMID:24088041; IAGP from ClinVar PMID:25741868
- TRPV4 (transient receptor potential cation channel subfamily V member 4): IAGP from ClinVar PMID:19232556
- UBA1 (ubiquitin like modifier activating enzyme 1): IAGP from ClinVar PMID:25741868
- UMOD (uromodulin): IAGP from ClinVar PMID:25741868
- WNT10A (Wnt family member 10A): IAGP from ClinVar PMID:24449199
- XK (X-linked Kx blood group antigen, Kell and VPS13A binding protein): IAGP from ClinVar PMID:25741868

Genes annotated directly: IAGP from ClinVar (6):
- COL3A1 (collagen type III alpha 1 chain)
- COL4A1 (collagen type IV alpha 1 chain)
- HGD (homogentisate 1,2-dioxygenase)
- PITX2 (paired like homeodomain 2)
- SOS1 (SOS Ras/Rac guanine nucleotide exchange factor 1)
- STAG1 (STAG1 cohesin complex component)

Disease: Arthralgia
Pain in the joint.
Identifier: DOID:9006065
Synonyms: Arthralgias; Joint Pain; Joint Pains; Polyarthralgia; Polyarthralgias
Parent terms: is a arthropathy; is a Pain
